# Pyelectasis

Organism: Homo sapiens
Source: Rat Genome Database disease ontology annotations
Evidence codes: IAGP association of genotype and phenotype

Dilation of fetal KIDNEY PELVIS. It is a common PRENATAL ULTRASONOGRAPHY finding with no significant long-term sequelae.

Genes annotated directly (20):
- NOTCH1 (notch receptor 1): IAGP from ClinVar
- ZNF148 (zinc finger protein 148): IAGP from ClinVar PMID:25741868
- KMT2D (lysine methyltransferase 2D): IAGP from ClinVar; IAGP from ClinVar PMID:25741868
- FGFR2 (fibroblast growth factor receptor 2): IAGP from ClinVar PMID:10618369
- EFTUD2 (elongation factor Tu GTP binding domain containing 2): IAGP from ClinVar PMID:32641753
- HNF1B (HNF1 homeobox B): IAGP from ClinVar PMID:15068978
- EPG5 (ectopic P-granules 5 autophagy tethering factor): IAGP from ClinVar PMID:25741868
- UBE3B (ubiquitin protein ligase E3B): IAGP from ClinVar PMID:25741868
- RHOA (ras homolog family member A): IAGP from ClinVar PMID:25741868
- LMNA (lamin A/C): IAGP from ClinVar PMID:10080180
- CDC42 (cell division cycle 42): IAGP from ClinVar PMID:25741868
- AMER3 (APC membrane recruitment protein 3): IAGP from ClinVar PMID:32641753
- AGK (acylglycerol kinase): IAGP from ClinVar PMID:25741868
- B3GAT3 (beta-1,3-glucuronyltransferase 3): IAGP from ClinVar PMID:16815917
- CHAMP1 (chromosome alignment maintaining phosphoprotein 1): IAGP from ClinVar PMID:23020937
- SOS1 (SOS Ras/Rac guanine nucleotide exchange factor 1): IAGP from ClinVar PMID:17143282
- PEX5 (peroxisomal biogenesis factor 5): IAGP from ClinVar PMID:25741868
- ASXL3 (ASXL transcriptional regulator 3): IAGP from ClinVar PMID:25741868
- GLS (glutaminase): IAGP from ClinVar PMID:32641753
- EP300 (EP300 lysine acetyltransferase): IAGP from ClinVar

Identifier: DOID:9008189
Synonyms: Fetal Pyelectases; Fetal Pyelectasis; Prenatal Fetal Pyelectases; Prenatal Fetal Pyelectasis; Pyelectases
Parent terms: is a Urogenital Abnormalities; is a Fetal Diseases
